microRNA set: PML body (GO:0016605)
Species: Mus musculus
Database: miEAA, GO Annotations indirect mature

microRNAs (140):
mmu-miR-669a-3-3p mmu-miR-669f-3p mmu-miR-495-3p mmu-miR-181c-5p mmu-miR-92a-3p mmu-miR-335-5p mmu-miR-200a-3p mmu-miR-344d-3p mmu-miR-138-5p mmu-miR-410-3p mmu-miR-188-5p mmu-miR-190a-5p mmu-miR-22-3p mmu-miR-217-5p mmu-miR-466n-3p mmu-miR-466d-5p mmu-miR-1198-5p mmu-miR-7a-2-3p mmu-miR-669m-3p mmu-miR-292a-5p mmu-miR-370-3p mmu-miR-1981-5p mmu-miR-668-3p mmu-miR-301b-3p mmu-miR-466i-3p
mmu-miR-466q mmu-miR-712-5p mmu-miR-9-5p mmu-miR-20a-5p mmu-miR-3473c mmu-miR-5101 mmu-miR-1936 mmu-miR-291b-5p mmu-miR-664-3p mmu-miR-141-3p mmu-miR-683 mmu-miR-3968 mmu-miR-687 mmu-miR-742-3p mmu-miR-669o-3p mmu-miR-692 mmu-miR-106a-5p mmu-miR-23b-3p mmu-miR-195a-5p mmu-miR-3087-3p mmu-miR-3110-5p mmu-miR-124-3p mmu-miR-211-5p mmu-miR-1192 mmu-miR-340-5p
mmu-miR-693-3p mmu-miR-466i-5p mmu-miR-758-3p mmu-miR-199a-5p mmu-miR-302d-3p mmu-miR-181d-5p mmu-miR-883a-5p mmu-miR-543-3p mmu-miR-297a-5p mmu-miR-23a-3p mmu-miR-302a-3p mmu-miR-194-5p mmu-miR-466l-3p mmu-miR-150-5p mmu-miR-344e-3p mmu-miR-362-5p mmu-miR-669h-3p mmu-miR-99b-5p mmu-miR-26a-5p mmu-miR-1a-3p mmu-miR-466d-3p mmu-miR-20b-5p mmu-miR-669k-3p mmu-miR-329-3p mmu-miR-297c-5p
mmu-miR-324-3p mmu-miR-467f mmu-miR-1187 mmu-miR-105 mmu-miR-669n mmu-miR-1971 mmu-miR-3095-3p mmu-miR-34b-5p mmu-miR-291a-5p mmu-miR-295-3p mmu-miR-294-3p mmu-miR-297b-3p mmu-miR-29b-3p mmu-miR-15a-5p mmu-miR-667-3p mmu-miR-7a-1-3p mmu-miR-34a-5p mmu-miR-204-5p mmu-miR-219a-5p mmu-miR-694 mmu-miR-362-3p mmu-miR-666-3p mmu-miR-223-3p mmu-miR-1199-5p mmu-miR-208a-5p
mmu-miR-290a-5p mmu-miR-149-5p mmu-miR-466p-5p mmu-miR-3113-5p mmu-miR-3086-3p mmu-miR-3470b mmu-miR-669a-3p mmu-miR-5127 mmu-miR-93-5p mmu-let-7b-5p mmu-miR-146b-5p mmu-miR-466a-5p mmu-miR-30e-5p mmu-miR-466l-5p mmu-miR-425-5p mmu-miR-19b-3p mmu-miR-136-5p mmu-miR-24-3p mmu-miR-541-5p mmu-miR-592-5p mmu-miR-181a-5p mmu-miR-5125 mmu-miR-467g mmu-miR-302b-3p mmu-miR-511-3p
mmu-miR-466f-3p mmu-miR-669c-3p mmu-miR-297b-5p mmu-miR-466e-3p mmu-miR-291a-3p mmu-miR-466k mmu-miR-466e-5p mmu-miR-181b-5p mmu-miR-1197-3p mmu-miR-129-5p mmu-miR-466a-3p mmu-miR-155-5p mmu-miR-7b-5p mmu-miR-17-5p mmu-miR-3059-5p
